# LOGICAL MEMORY (DELAYED RECALL) IN MILD COGNITIVE IMPAIRMENT

Organism: Homo sapiens
Source: Enrichr library GWAS Catalog 2025
Set type: genes mapped to variants associated with a trait
Resource: https://www.ebi.ac.uk/gwas

Genes (13):
SREK1 IFITM10 WRN NRG1 KRTAP5-6 NLN ARHGAP24 SAMD9L CTSD ERBIN ZNF804B TNNI2 SYT8
